# PMC11732233-mmc1.pdf-392-NPAS3_NPAS3

Organism: Homo sapiens
Source: Harmonizome dataset Rummagene Transcription Factor Associations 2026
Set type: transcription factor
Association: gene-transcription factor associations from automated text-mining of biomedical literature
Measurement: association by text-mining

Genes (43):
FLOT2 ANAPC5 JADE2 ZNF444 CD6 TAOK2 EEF1A2 SKI TYMP ZFP36L1 HLA-G CBFB ZNF230 NUP43 FBXO24 CDIP1 SCNN1G ZNF589 KPNA6 LOXL1 HOXB7 NTHL1 MYO1C GPR75 SDF4
DPYSL2 NUBPL GINS1 USP48 SETD5 ISG20 ELK4 NENF YJU2 CACNA1E IL11 KIF25 APOA4 SSTR3 PGM1 C1GALT1C1 RBM10 TRPV5

Study: PMC11732233
